# Beare-Stevenson cutis gyrata syndrome

Organism: Xenopus tropicalis
Source: Alliance of Genome Resources disease annotations
Evidence codes: IEA electronic annotation

A syndrome that is characterized by cutis gyrata, acanthosis nigricans and craniosynostosis, has material basis in heterozygous mutation in the FGFR2 gene on chromosome 10q26.

Associated genes (1):
- fgfr2 (fibroblast growth factor receptor 2): implicated via orthology, IEA based on FGFR2 (Hsa), Fgfr2 (Mmu)

Identifier: DOID:0050660
Synonyms: Beare-Stevenson syndrome; BSTVS; cutis gyrata syndrome of Beare and Stevenson; cutis gyrata syndrome of Beare-Stevenson
Parent terms: is a autosomal dominant disease; is a syndrome; is a craniosynostosis; is a scalp dermatosis; is a acanthosis nigricans; is a Skin Abnormalities
